Organism: Gallus gallus
Source: miRDB v6.0
Method: targets predicted by MirTarget, scored from 50 to 100; a score above 80 is most likely real

Predicted targets, score 80 to 90 (46):
DUT, RAB8B, FAM210A, POLR3G, ZDHHC6, ZMIZ1, NDP, STAG1, AKAP6, COG1, C5orf24, ACTR3B, LCOR, VSTM2A, NHSL1, WAPL, SEC62, PPP1R3D, C2orf50, SYK, SKIDA1, SHOC2, VGLL4, DDX3X, RAB1B,
KAT6B, NECTIN3, BTBD10, NUP58, CTDSPL2, GPR155, ATP1B1, NEUROD4, SLC4A5, LIPA, MYH10, ASB5, PLXDC1, ABCC9, JOSD1, ZFX, OSBPL6, PPP1CC, MPC1L, MAGI2, C5

Predicted targets, score 90 to 100 (12):
- PPAT (phosphoribosyl pyrophosphate amidotransferase)
- UHRF1 (ubiquitin like with PHD and ring finger domains 1)
- GRID2 (glutamate ionotropic receptor delta type subunit 2)
- KLF4 (Kruppel like factor 4)
- ATVR1 (serine/threonine-protein kinase receptor)
- TCF7L2 (transcription factor 7-like 2 (T-cell specific, HMG-box))
- NCOA2 (nuclear receptor coactivator 2)
- ENTPD4 (ectonucleoside triphosphate diphosphohydrolase 4)
- ADCYAP1 (adenylate cyclase activating polypeptide 1)
- AQP9 (aquaporin 9)
- SV2C (synaptic vesicle glycoprotein 2C)
- FST (follistatin)

Transcript models since retired from RefSeq, score 80 or more (41):
XM_015285145, XM_015275746, XM_015291931, XM_015291583, XM_015288556, XM_015291577, XM_015289598, XM_015284226, XM_015275740, XM_015288554, XM_015275747, XM_004937339, XM_015275131, XM_015290133, XM_015278958, XM_015290127, XM_015291576, XM_015290134, XM_015291593, XM_015290132, XM_015289203, XM_001234658, XM_015288290, XM_015291930, XM_015288654,
XM_015275742, XM_015278894, XM_015293057, XM_015288555, XM_015275744, XM_015288548, XM_015284195, XM_015291564, XM_015290131, XM_419717, XM_015297461, XM_015288652, XM_015275741, XM_015295788, XM_015288288, XM_015291572

microRNA: gga-miR-7464-5p
